Pathway: BIOCARTA_DICER_PATHWAY
Species: Rattus norvegicus
Database: MSigDB C2, Enrichment Map gene sets
Note: members projected from human orthologs

Genes (5):
Ago3 Ago4 Dicer1 Ago2 Ago1
